Organism: Arabidopsis thaliana
Source: miEAA, NPInter mature

microRNAs (1):
ath-miR414

microRNA set: AT1G79420
